Set: Mental retardation short stature deafness genital
Species: Homo sapiens
Database: Enrichr library Rare Diseases AutoRIF ARCHS4 Predictions
Set type: genes associated with a disease
Resource: https://amp.pharm.mssm.edu/geneshot/

Genes (200):
ACIN1, ACTR2, ADAR, ADD1, AFF4, AKT1, ANAPC2, ANKRD52, ANXA6, AP2B1, AP3D1, APH1A, APP, ARHGAP35, ARHGEF2, ASXL1, ATP2A2, ATXN2L, ATXN7L3, BAG6, BAZ2A, BLTP2, CARM1, CCAR2, CDC42BPB,
CDC50A, CENPB, CHD3, CHD4, CHMP4B, CIC, CLTC, CMTR1, CNOT1, CNOT3, CPSF7, CSNK1G2, CTDNEP1, DCAF15, DDX17, DHX38, DIAPH1, DLST, DNAJC5, DNM2, DYNC1H1, DYNLL2, EEF2, EIF3B, EIF4G1,
ERF, ETF1, FAM120A, FAM168A, FAM168B, FBRS, FBXL19, FLII, FUBP3, GANAB, GATAD2A, GBF1, GCN1, GLYR1, GNB1, GPR107, GSK3A, GTF3C1, HDGF, HDLBP, HIRA, HNRNPL, HNRNPU, HNRNPUL1, HNRNPUL2,
HNRNPUL2-BSCL2, HTT, HUWE1, IGF2R, ILRUN, INCENP, INPPL1, INTS1, IPO7, ISY1-RAB43, KDM2A, KDM3B, KDM5C, KHSRP, KLF13, KPNB1, LARP1, LASP1, LMNB1, LMNB2, LRRC59, LSM14B, MAP4, MAPKAP1, MAPKAPK2,
MBD2, MCM3AP, MFN2, MINK1, MLEC, MOGS, MPRIP, MTPN, MYH9, MYO9B, NACC1, NELFB, NEURL4, NFE2L1, NOP9, NUP153, PABPC4, PACS1, PBX2, PHRF1, PICALM, PIP5K1A, PKM, PLEKHM2, POLR2A,
POM121, PPP1R9B, PPP3R1, PPP6R1, PPTC7, PRKACA, PRKCSH, PRPF19, PRPF8, PRRC2A, PRRC2B, PTBP1, PTPA, PURB, RAB35, RAD23B, RAPGEF1, RAVER1, REXO1, SBF1, SCAF1, SEC16A, SEC61A1, SENP3, SEPTIN9,
SF1, SH3BP5L, SKI, SMARCD1, SMG5, SP1, SPTAN1, SREBF2, SRRM2, SSRP1, STK24, STRN, STRN4, SUPT6H, SZRD1, TAF15, TAOK2, TATDN2, TCF20, TFE3, TLN1, TM9SF3, TNPO2, TRAPPC10, TRIM28,
TRIP12, TRRAP, U2AF2, UBE2E1, UBE3C, UBP1, UBQLN1, UBR4, UBTF, UPF1, USP19, USP5, WDR1, WDR82, WDTC1, WNK1, XAB2, YBX1, YKT6, YWHAG, ZC3H7B, ZDHHC5, ZFP91, ZNF592, ZNF664
